Gene list: hsa-miR-3064-3p
Species: Homo sapiens
Database: Harmonizome dataset TargetScan Predicted Conserved microRNA Targets
Link: http://www.targetscan.org/cgi-bin/targetscan/vert_70/targetscan.cgi?mirg=hsa-miR-3064-3p
Set type: microRNA
Association: target gene-microRNA associations predicted using conserved miRNA seed sequences
Measurement: association by computational motif search

Genes (317):
ZNF141, NRF1, GABRG1, BPTF, FOXN3, ATE1, ZNF611, CAST, CPA6, TRIM39, RNF39, ZNF708, ZBED11, ZNF415, ANKRD50, C4orf33, ZNF614, ZNF816, SLC25A12, ZNF468, NOX4, AARSD1, UMOD, NAPB, TBC1D30,
PIN4, CASD1, ATG12, NAB1, SYT7, BBOF1, EMSY, ZNF28, ZNF816-ZNF321P, ZNF676, ZNF83, WDR33, MAPK6, PLEKHB2, ABTB1, PNISR, CA10, ARF1, SLC35F1, GAP43, DDX3X, ARHGAP5, AK2, COL4A6, SRSF1,
ANKS1A, CELF2, SIK2, SLC25A30, YWHAE, GRN, LRRN3, NES, EGR1, PTEN, SRSF2, FCHSD2, MYPN, TTC38, NR2C2, SYNJ1, OGA, RFWD3, ZNF701, BCL2L11, PTPRF, PALM2AKAP2, OXR1, AKAP5, HTR5A,
ZNRF3, XPNPEP3, ARID4B, VSIG10, MAT2B, CPEB4, FOXA1, FZD3, EPC2, DCUN1D4, ZNF107, OPCML, PLCB1, BTG1, ARHGAP42, FBXL3, HNRNPM, FAXC, ZNF514, ZBTB18, ARK2N, OXNAD1, HEXA, CCN2, SNAP91,
KDSR, LEMD3, RIPOR2, HAS2, IRF2, ARRB1, AP1S2, HSPA6, GPD2, EIF4B, VXN, ELMOD1, SLITRK4, RAN, FBXL18, CSRNP2, HOMEZ, TP53INP2, RABEP1, TENM1, MARCHF3, SEMA5B, ZNF208, GZF1, SNCB,
BOLL, KIAA0753, TAB3, OSBPL6, TASOR, NREP, LRRN1, ETNK1, PDCD10, KCNQ5, ADGRG1, PDCD7, HUNK, DPH5, HOXC11, WDR82, KLHDC8A, UBE2L3, VPS45, CLTC, EEF1A1, CISD3, RMP64, FOXJ3, LRRTM2,
WASL, BDNF, NFIB, STX11, DKK1, ZNF81, PTBP2, BAZ2B, CDK17, PNRC1, RNF141, DCAF7, SRGAP2, CNOT6L, PMEPA1, ALDH1A3, PRICKLE2, UBE2G1, MIDEAS, ENGASE, TRIM33, MAGT1, MOB4, CSRNP3, CYP27B1,
SEZ6L, HSPE1-MOB4, GABRA1, RAP2C, DPP6, PJA2, PRP4K, ZNF304, FBXO11, MRPS25, TAOK1, FGD4, DOK4, PRPF40A, CCDC6, SNX2, SRSF12, ARAF, ERGIC1, FBXO46, OSBPL9, NAA15, MAP3K12, ANKFY1, KPNA4,
SPOCK2, GPM6A, IGF1, HP1BP3, ABI2, CPOX, NAP1L4, OSBPL8, SHISA6, TENT4B, ARNT, WTAP, DDHD1, TRIB2, FUT4, GRSF1, U2AF2, FGF5, STBD1, CDC42SE2, MSRB3, NKX3-1, MRTFA, NXPH3, ATP1B4,
CLPB, RPS6KA3, IKZF4, AKIRIN2, WWTR1, FAM199X, PAM, KLHL3, DDX6, JPH3, SLC2A12, TNPO3, TLK2, FAM131A, ATXN10, VAPB, PGM2L1, DNAJC6, KIAA1549L, GIGYF1, CREBRF, RANBP10, DICER1, RLIM, CCSAP,
BEND4, OTUD3, KLF8, ATP2A1, HDAC4, BCL2L2, LSM11, SOCS4, TBL1XR1, PARVA, PDIA3, VGLL2, NYNRIN, SYVN1, SIX4, TEAD1, USP46, PDP2, HNRNPUL2, FOXD2, ENOX2, RAB2A, BRPF3, ZNF507, TSHZ2,
STK16, GPD1, FAM91A1, CRHR1, PTAR1, HS2ST1, CTDSPL, SLC5A3, BCL2, ZNF322, KCNJ9, ANTXR2, HTR2C, NR1D2, NRXN2, IGF1R, KIAA0408, AFF2, NOTCH2, RBM12, RAB3B, SNX30, GATAD2B, PRKCE, NSL1,
CALU, RUNX1T1, AQP4, ZC3H12B, IGSF9B, B4GALT1, IL17RD, PIP4K2B, ZBTB44, ZNF275, BSN, EDA, FRS2, SV2B, NPTX1, CBX5, LPP
